NONHSAG037334
Homo sapiens, miEAA, NPInter mature

microRNAs (7):
hsa-miR-378c, hsa-miR-422a, hsa-miR-378h, hsa-miR-378a-5p, hsa-miR-378i, hsa-miR-378d, hsa-miR-378f
